Organism: Homo sapiens
Source: Enrichr library Tabula Sapiens
Set type: marker genes of a cell type
Resource: https://tabula-sapiens-portal.ds.czbiohub.org/

Genes (100):
UBB, RPL7A, HSP90AA1, RPL32, ALAS2, H4C3, RPL21, ATP5F1E, FAU, MT-CYB, RPS8, HMGB2, HBA1, RPS3, MT-CO2, YBX1, MT-ND3, RPS9, RPS25, RPS21, RPL30, TUBA1B, RPL13A, UBA52, RPLP0,
RPL28, MT-ND4, RPS27A, RPS18, RPL36, MT-ATP6, RPL15, RPL3, HBA2, RPL5, EEF1A1, HEMGN, RPL35A, RPL18, HBB, PTMA, TPT1, RPS2, RPL37, RPL39, CA1, RPS29, RPS14, RPL9, RPL35,
RPS6, RPS15A, RPS24, RPL8, RPS3A, SNCA, RPS13, RPL37A, GLRX5, BLVRB, RPS16, RPL41, RPL12, SLC4A1, RPS4X, BSG, MT-CO1, RPS11, GYPC, CA2, RPS28, RPS15, RPS23, RPL6, RPS7,
SLC25A37, FTH1, MT-ND1, RPL19, RPLP1, FTL, RPS20, HMBS, TFRC, RPL14, RPL11, MT-CO3, RPL34, RPL29, PRDX2, AHSP, RPS5, RPLP2, RPS19, SLC25A39, RPSA, HBD, RPL27A, RPL18A, RPS27

Gene set: Spleen-erythrocyte
